microRNA: mmu-miR-6914-3p
Species: Mus musculus
Database: DIANA-TarBase v9

Targets supported by HITS-CLIP (4):
Dyrk2, Tmsb4x, Myadm, Slc35d1
